# PD228243

Organism: Homo sapiens
Source: Probes & Drugs

Targets (10):
- ALDH1A1 (aldehyde dehydrogenase 1 family member A1): biochemical pActivity 4.4
- AMPC: biochemical pActivity 4.05
- GAA (alpha glucosidase): biochemical pActivity 4.5
- HPGD (15-hydroxyprostaglandin dehydrogenase): biochemical pActivity 4.45
- KDM4E (lysine demethylase 4E): biochemical pActivity 4.5
- MAPT (microtubule associated protein tau): biochemical pActivity 4.65
- NPC1 (NPC intracellular cholesterol transporter 1): biochemical pActivity 5.65
- RAB9A (RAB9A, member RAS oncogene family): biochemical pActivity 5.6
- RORC (RAR related orphan receptor C): biochemical pActivity 4.65
- THRB (thyroid hormone receptor beta): biochemical pActivity 7.75
